Organism: Homo sapiens
Source: GenCC gene-disease validity submissions

Genes (1):
- COL2A1 (collagen type II alpha 1 chain): definitive (autosomal dominant, ClinGen) PMID:3033664 PMID:7700721; strong (autosomal dominant, Labcorp Genetics (formerly Invitae)) PMID:7981752 PMID:8893763; supportive (autosomal dominant, Orphanet) PMID:10406661 PMID:15895462; definitive (autosomal dominant, G2P) PMID:7849719 PMID:7874117

Disease: Kniest dysplasia
Identifier: MONDO:0007987
